Organism: Homo sapiens
Source: Rat Genome Database disease ontology annotations
Further genes annotated only to more specific terms: 505
Evidence codes: EXP inferred from experiment; ISO sequence orthology

Genes annotated directly (2):
- COL3A1 (collagen type III alpha 1 chain): ISO PMID:10373016
- MTHFR (methylenetetrahydrofolate reductase): EXP from CTD PMID:16832597

Disease: Maxillofacial Abnormalities
Congenital structural deformities, malformations, or other abnormalities of the maxilla and face or facial bones.
Identifier: DOID:9004563
Synonyms: Maxillofacial Abnormality
Parent terms: is a Stomatognathic System Abnormalities; is a Craniofacial Abnormalities
Child terms with annotated genes: autosomal recessive Robinow syndrome (2); cherubism (2); oblique facial clefting 1 (1); Abruzzo-Erickson syndrome (1); Jaw Abnormalities (504)
